Gene list: Atomoxetine
Species: Homo sapiens
Database: Enrichr library IDG Drug Targets 2022
Set type: protein targets of a drug or compound
Resource: https://drugcentral.org/

Genes (9):
CYP2D6, KCNH2, KCNJ3, KCNJ5, KCNJ6, KLF10, SLC6A2, SLC6A3, SLC6A4
